GO term: negative regulation of caveolin-mediated endocytosis
Species: Xenopus tropicalis
Database: Gene Ontology annotations
Description: Any process that stops, prevents or reduces the frequency, rate or extent of caveolin-mediated endocytosis.
Identifier: GO:2001287
Synonyms: negative regulation of caveolae-dependent endocytosis; negative regulation of caveolae-mediated endocytosis; negative regulation of caveolin-dependent endocytosis
Parent terms: is a negative regulation of endocytosis; is a regulation of caveolin-mediated endocytosis
Regulates: negatively regulates caveolin-mediated endocytosis
Aspect: biological process
Evidence codes: IBA biological aspect of ancestor

Genes annotated directly (1):
- unc119 (unc-119 lipid binding chaperone): involved in, IBA
